# cerebral folate receptor alpha deficiency

Organism: Xenopus tropicalis
Source: Alliance of Genome Resources disease annotations
Evidence codes: IEA electronic annotation

A vitamin metabolic disorder that has material basis in mutations in the folate receptor 1 (FOLR1) gene coding for folate receptor alpha (FRalpha), is located in the brain and is characterized by progressive movement disturbance, psychomotor decline, and epilepsy.

Associated genes (1):
- folr1 (folate receptor alpha): implicated via orthology, IEA based on FOLR1 (Hsa)

Identifier: DOID:0050719
Synonyms: cerebral folate deficiency; CEREBRAL FOLATE TRANSPORT DEFICIENCY; FOLR1-RELATED CONDITION; NCFTD; neurodegeneration due to cerebral folate transport deficiency
Parent terms: is a vitamin metabolic disorder; is a autosomal recessive disease; is a neuroaxonal dystrophy
